# double-stranded DNA 3'-5' DNA exonuclease activity

Organism: Escherichia coli K-12
Source: Gene Ontology annotations
Aspect: molecular function
Evidence codes: IBA biological aspect of ancestor; IDA direct assay; IEA electronic annotation

Catalysis of the sequential cleavage of mononucleotides from a free 3' terminus of a double-stranded DNA molecule.

Genes annotated directly (1):
- xthA (exodeoxyribonuclease III): enables, IDA PMID:6246343; IEA; IBA

Identifier: GO:0008311
Synonyms: double-stranded DNA 3'-5' exodeoxyribonuclease activity
Parent terms: is a 3'-5'-DNA exonuclease activity; is a double-stranded DNA exodeoxyribonuclease activity
